Organism: Homo sapiens
Source: miEAA, miRPathDB GO Biological process mature

microRNAs (15):
hsa-let-7a-3p, hsa-let-7b-3p, hsa-let-7f-1-3p, hsa-let-7f-2-3p, hsa-miR-1185-1-3p, hsa-miR-1185-2-3p, hsa-miR-182-5p, hsa-miR-200b-3p, hsa-miR-200c-3p, hsa-miR-34a-5p, hsa-miR-3617-3p, hsa-miR-429, hsa-miR-4720-3p, hsa-miR-4804-3p, hsa-miR-98-3p

microRNA set: autophagic cell death
